GO term: ammonium excretion
Species: Mus musculus
Database: Gene Ontology annotations
Description: The elimination of ammonium ions from an excretory cell.
Identifier: GO:0140734
Parent terms: is a excretion
Aspect: biological process
Evidence codes: IBA biological aspect of ancestor; IMP mutant phenotype

Genes annotated directly (2):
- Rhcg (Rh family C glycoprotein): involved in, IMP (occurs in kidney) PMID:19020613
- Slc72a1 (solute carrier family 71 member 1): involved in, IBA
